Organism: Dictyostelium discoideum
Source: Gene Ontology annotations
Aspect: molecular function
Evidence codes: IBA biological aspect of ancestor

Genes annotated directly (1):
- pyd1 (dihydropyrimidine dehydrogenase): enables, IBA

GO term: uracil binding
Binding to uracil.
Identifier: GO:0002058
Parent terms: is a pyrimidine nucleobase binding
